Organism: Homo sapiens
Source: Alliance of Genome Resources disease annotations
Evidence codes: IAGP association of genotype and phenotype; IDA direct assay; IEP expression pattern

Associated genes (21):
- PTPN22 (protein tyrosine phosphatase non-receptor type 22): implicated, IAGP PMID:23946333
- IL4 (interleukin 4): implicated, IAGP PMID:15570643
- ELN (elastin): implicated, IDA PMID:9101501
- IL17A (interleukin 17A): marker, IEP PMID:22993227 | implicated, IAGP PMID:24919468
- IL18 (interleukin 18): implicated, IAGP PMID:20331879
- MBL2 (mannose binding lectin 2): implicated, IAGP PMID:12375325
- TLR4 (toll like receptor 4): implicated, IAGP PMID:19531762
- FCGR2A (Fc gamma receptor IIa): implicated, IAGP PMID:16846526
- CRP (C-reactive protein): marker, IEP PMID:15206651
- HLA-DRB1 (major histocompatibility complex, class II, DR beta 1): implicated, IAGP PMID:20064872; IAGP PMID:16846526
- IL21R (interleukin 21 receptor): implicated, IDA PMID:22147555
- IFNG (interferon gamma): implicated, IAGP PMID:15675129
- JAG1 (jagged canonical Notch ligand 1): marker, IEP PMID:21220737
- DLL1 (delta like canonical Notch ligand 1): marker, IEP PMID:21220737
- MFGE8 (milk fat globule EGF and factor V/VIII domain containing): implicated, IDA PMID:11748647
- CCL2 (C-C motif chemokine ligand 2): implicated, IAGP PMID:15742444
- MMP9 (matrix metallopeptidase 9): marker, IEP PMID:15998676; IEP PMID:8843867 | implicated, IDA PMID:17502363; IAGP PMID:18512818
- CHI3L1 (chitinase 3 like 1): marker, IEP PMID:10616010
- CSF2 (colony stimulating factor 2): marker, IEP PMID:9844760
- FCGR3A (Fc gamma receptor IIIa): implicated, IAGP PMID:16846526
- MMP2 (matrix metallopeptidase 2): implicated, IDA PMID:17502363

Shown not to apply (5):
- IL18 : not implicated, IAGP PMID:20331879
- TLR4 : not implicated, IAGP PMID:21586524
- CRH (corticotropin releasing hormone): not implicated, IAGP PMID:12051390
- PTPN22 : not implicated, IAGP PMID:16078327
- MMP9 : not implicated, IAGP PMID:18512818

Disease: temporal arteritis
A central nervous system vasculitis that is characterized by inflammation of the lining of arteries, often arteries in the head.
Identifier: DOID:13375
Synonyms: cranial arteritis; giant cell aortic arteritis; giant cell aortitis; Giant Cell Aortitis, Horton's; Giant Cell Arteritis; Horton's Disease
Parent terms: is a autoimmune disease of central nervous system; is a autoimmune disease of cardiovascular system; is a central nervous system vasculitis; is a primary immunodeficiency disease; is a Arteritis; is a vascular skin disease
